Chromium Alloys
Homo sapiens, Harmonizome dataset CTD Gene-Chemical Interactions

Link: http://ctdbase.org/detail.go?type=chem&acc=D002858
Set type: chemical
Association: gene-chemical associations by manual literature curation
Measurement: association by literature curation

Genes (17):
- ANXA2 (annexin A2)
- CAT (catalase)
- CD80 (CD80 molecule)
- CD86 (CD86 molecule)
- CXCL8 (C-X-C motif chemokine ligand 8)
- CXCR1 (C-X-C motif chemokine receptor 1)
- CXCR2 (C-X-C motif chemokine receptor 2)
- GSR (glutathione-disulfide reductase)
- ICAM1 (intercellular adhesion molecule 1)
- IL1A (interleukin 1 alpha)
- IL1B (interleukin 1 beta)
- IL6 (interleukin 6)
- MMP2 (matrix metallopeptidase 2)
- NDRG1 (N-myc downstream regulated 1)
- PARP1 (poly(ADP-ribose) polymerase 1)
- TNF (tumor necrosis factor)
- TPI1 (triosephosphate isomerase 1)
